# autosomal recessive limb-girdle muscular dystrophy type 2C

Organism: Rattus norvegicus
Source: Alliance of Genome Resources disease annotations
Evidence codes: IEA electronic annotation

An autosomal recessive limb-girdle muscular dystrophy that has material basis in homozygous mutation in the gamma-sarcoglycan gene (SGCG) on chromosome 13q12.

Associated genes (1):
- Sgcg (sarcoglycan, gamma): implicated via orthology, IEA based on SGCG (Hsa), Sgcg (Mmu)

Identifier: DOID:0110277
Synonyms: autosomal recessive limb-girdle muscular dystrophy 5; DMDA; DMDA1; Duchenne-like muscular dystrophy, autosomal recessive, type 1; gamma-sarcoglycanopathy; LGMD2C
Parent terms: is a autosomal recessive limb-girdle muscular dystrophy
